# general transcription initiation factor activity

Organism: Arabidopsis thaliana
Source: Gene Ontology annotations
Aspect: molecular function
Evidence codes: IMP mutant phenotype

A molecular function required for core promoter activity that mediates the assembly of the RNA polymerase holoenzyme at promoter DNA to form the pre-initiation complex (PIC). General transcription factors (GTFs) bind to and open promoter DNA, initiate RNA synthesis and stimulate the escape of the polymerase from the promoter. Not all subunits of the general transcription factor are necessarily present at all promoters to initiate transcription. GTFs act at each promoter, although the exact subunit composition at individual promoters may vary.

Genes annotated directly (1):
- AT2G33730 (P-loop containing nucleoside triphosphate hydrolases superfamily protein): enables, IMP PMID:29982637

Further genes annotated to more specific terms (42):
AT1G17450, AT1G18340, AT1G19485, AT1G30590, AT1G49520, AT1G59470, AT2G34750, AT2G39240, AT2G45100, AT3G10330, AT3G19080, AT3G49410, AT4G10680, AT4G17020, AT4G20330, AT4G21010, AT4G24440, AT4G35540, AT5G19490, AT5G24450, GTF2H2, HAF01, HAF2, MEE65, NF-YC11,
PBRP, pBRP2, RAP74, TAF11, TAF11b, TAF2, TAF4, TAF4B, TAF5, TAF6B, TAF7, TAFII15, TAFII21, TAFII59, TBP1, TBP2, TFIIB

Identifier: GO:0140223
Synonyms: basal transcription factor activity; general transcription factor activity; GTF activity
Parent terms: is a molecular_function
Child terms with annotated genes: RNA polymerase III general transcription initiation factor activity (8); RNA polymerase I general transcription initiation factor activity (5); RNA polymerase II general transcription initiation factor activity (29)
